# Fanconi anemia

Organism: Homo sapiens
Source: Enrichr library Rare Diseases AutoRIF ARCHS4 Predictions
Set type: genes associated with a disease
Resource: https://amp.pharm.mssm.edu/geneshot/

Genes (200):
ABCE1, AHCY, ALYREF, ANAPC1, ARHGAP11A, ASPM, ATAD2, ATAD5, AURKB, BIRC5, BLM, BRCA1, BRCA2, BUB1, BUB1B, CAD, CCNA2, CCNB1, CCNB2, CCNF, CCT3, CCT5, CCT6A, CCT7, CDC20,
CDC25A, CDC25C, CDC45, CDC6, CDCA2, CDCA5, CDCA7, CDCA8, CDK1, CDT1, CENPU, CHAF1A, CIP2A, CKAP2L, CKAP5, CLSPN, CNOT1, CSE1L, CTPS1, DARS2, DDX11, DDX21, DEK, DEPDC1, DHFR,
DHX9, DIAPH3, DKC1, DNAJC9, DSCC1, DTL, E2F1, E2F8, ECT2, EIF3B, ESPL1, EXO1, EZH2, FANCD2, FANCI, FBXO5, FEN1, FOXM1, G3BP1, GART, GINS1, GINS2, HASPIN, HEATR1, HJURP,
HMGB2, HNRNPF, HNRNPU, HSPD1, ILF3, INCENP, IQGAP3, KIF11, KIF14, KIF15, KIF20A, KIF20B, KIF22, KIF23, KIF2C, KIF4A, KIFC1, KNTC1, KPNB1, LIG1, LMNB1, LMNB2, MAD2L1, MASTL, MCM10,
MCM2, MCM3, MCM4, MCM5, MCM7, MELK, MKI67, MTHFD1, MYBL2, NCAPD2, NCAPD3, NCAPG, NCAPG2, NCAPH, NDC1, NEMP1, NOLC1, NOP14, NUF2, NUP153, NUP155, NUP188, NUP205, NUP210, NUSAP1,
ORC1, PA2G4, PAICS, PARP1, PBK, PCNA, PFAS, PKMYT1, PLK1, PLK4, POC1A, POLA1, POLA2, POLD1, POLE, POLQ, PRC1, PRKDC, PTBP1, RACGAP1, RAD18, RAD51AP1, RAD54L, RAN, RCC1,
RCC2, RFC3, RFC4, RFC5, RFWD3, RP11-22B23.1, RRM1, RRM2, RRP1B, RUMY3, RUMY4, SAE1, SERBP1, SF3B3, SHCBP1, SKA3, SMC1A, SMC2, SMC4, SNRPB, SPAG5, SRSF1, SRSF2, SSRP1, STIL,
SUPT16H, SYNCRIP, TACC3, TCF19, TICRR, TIMELESS, TK1, TMPO, TOP2A, TOPBP1, TPX2, TRIP13, TSR1, TTF2, TTK, TYMS, UHRF1, UNG, VRK1, WDHD1, XPO1, XPO5, XRCC5, XRCC6, ZWINT
